GO term: outer dynein arm docking complex
Species: Homo sapiens
Database: Gene Ontology annotations
Description: A complex which stabilizes the binding of and correctly positions the outer dynein arm complex along an A-tubule of the flagellar axoneme outer doublet microtubules.
Identifier: GO:0120228
Parent terms: is a protein-containing complex; part of axoneme
Aspect: cellular component
Evidence codes: IDA direct assay; ISS sequence or structural similarity

Genes annotated directly (3):
- ODAD1 (outer dynein arm docking complex subunit 1): part of, ISS
- ODAD3 (outer dynein arm docking complex subunit 3): part of, ISS
- ODAD4 (outer dynein arm docking complex subunit 4): part of, IDA PMID:27486780
